# mastication

Organism: Homo sapiens
Source: Gene Ontology annotations
Aspect: biological process
Evidence codes: IGI genetic interaction

The process of biting and mashing food with the teeth prior to swallowing.

Genes annotated directly (3):
- DCANP1 (dendritic cell associated nuclear protein 1): involved in, IGI with TIFAB, NEUROG1 PMID:23419067
- NEUROG1 (neurogenin 1): involved in, IGI with TIFAB, DCANP1 PMID:23419067
- TIFAB (TIFA inhibitor): involved in, IGI with DCANP1, NEUROG1 PMID:23419067

Identifier: GO:0071626
Synonyms: chewing
Parent terms: is a digestive system process
